Organism: Homo sapiens
Source: MSigDB 2026.2.Hs, GO biological process

Members (47):
CHMP1A CHMP1B CHMP2A CHMP2B CHMP3 CHMP4A CHMP4B CHMP4BP1 CHMP4C CHMP5 CHMP6 CHMP7 DENND10 EXPH5 HGS LAPTM4B LYST MVB12A MVB12B PDCD6IP PTPN23 RAB27A RAB27B RILP RUBCN
RUFY4 SNF8 SNX32 SORT1 STAM STAM2 SYTL4 TSG101 UBAP1 UBXN6 UVRAG VCP VPS25 VPS28 VPS36 VPS37A VPS37B VPS37C VPS37D VPS4A VPS4B VTA1

Gene set: GOBP_MULTIVESICULAR_BODY_SORTING_PATHWAY
multivesicular body sorting pathway
Exact source: GO:0071985
